Organism: Homo sapiens
Source: Enrichr library Rummagene signatures
Set type: gene sets mined from supplementary tables of open-access papers
Resource: https://rummagene.com/

Labelled down (17):
- BPIFB2 (BPI fold containing family B member 2)
- G3BP1 (G3BP stress granule assembly factor 1)
- HBG1 (hemoglobin subunit gamma 1)
- HBG2 (hemoglobin subunit gamma 2)
- IGF2 (insulin like growth factor 2)
- KCNJ12 (potassium inwardly rectifying channel subfamily J member 12)
- KCNJ18 (potassium inwardly rectifying channel subfamily J member 18)
- LAIR1 (leukocyte associated immunoglobulin like receptor 1)
- LAIR2 (leukocyte associated immunoglobulin like receptor 2)
- MDGA1 (MAM domain containing glycosylphosphatidylinositol anchor 1)
- NCR3 (natural cytotoxicity triggering receptor 3)
- NPPA (natriuretic peptide A)
- RNF182 (ring finger protein 182)
- SIGLEC14 (sialic acid binding Ig like lectin 14)
- SIGLEC5 (sialic acid binding Ig like lectin 5)
- TEKT2 (tektin 2)
- TUBB2A (tubulin beta 2A class IIa)

Set: PMC5581455-40246 2017 Article 117.nxml--Down Genes
Study: PMC5581455
